# Bardet-Biedl syndrome 12

Organism: Homo sapiens
Source: GenCC gene-disease validity submissions

Genes (1):
- BBS12 (Bardet-Biedl syndrome 12): definitive (autosomal recessive, Ambry Genetics); strong (autosomal recessive, Genomics England PanelApp); strong (autosomal recessive, Labcorp Genetics (formerly Invitae)) PMID:17160889 PMID:20177705; definitive (autosomal recessive, Myriad Women's Health); 3 more

Identifier: MONDO:0014440
